# response to iron ion

Organism: Rattus norvegicus
Source: Gene Ontology annotations
Aspect: biological process
Evidence codes: IDA direct assay; IEA electronic annotation; IEP expression pattern; IMP mutant phenotype; ISO sequence orthology

Any process that results in a change in state or activity of a cell or an organism (in terms of movement, secretion, enzyme production, gene expression, etc.) as a result of an iron ion stimulus.

Genes annotated directly (21):
- Slc11a2 (solute carrier family 11 member 2): involved in, IEP PMID:12876064; ISO
- Ngb (neuroglobin): involved in, IEP PMID:23231908
- Ccnd1 (cyclin D1): involved in, IEP PMID:16890145
- Abcg2 (ATP binding cassette subfamily G member 2): involved in, IEP PMID:15637178
- Casp6 (caspase 6): involved in, IMP PMID:17571084
- Alad (aminolevulinate dehydratase): involved in, IEP PMID:14598909
- C1qa (complement C1q A chain): involved in, IEP PMID:18723004
- Tff1 (trefoil factor 1): involved in, IEP PMID:16629162
- Cpox (coproporphyrinogen oxidase): involved in, IEP PMID:2289051
- Urod (uroporphyrinogen decarboxylase): involved in, IEP PMID:891100
- Fn1 (fibronectin 1): involved in, IEP PMID:18723004
- Tfrc (transferrin receptor): involved in, IEP PMID:17060373; IEP PMID:23635304; IEA
- Dbh (dopamine beta-hydroxylase): involved in, IEP PMID:18363828
- Bmp6 (bone morphogenetic protein 6): involved in, IEP PMID:21859731; IEA
- Slc6a3 (solute carrier family 6 member 3): involved in, IEP PMID:12672939
- Drd2 (dopamine receptor D2): involved in, IEP PMID:19022977
- Mdm2 (MDM2 proto-oncogene): involved in, IEP PMID:20019189
- Cybrd1 (cytochrome b reductase 1): acts upstream of or within, ISO
- Abat (4-aminobutyrate aminotransferase): involved in, IDA PMID:9719948
- Fkbp1a (FKBP prolyl isomerase 1A): involved in, IEP PMID:17546681
- Apbb1 (amyloid beta precursor protein binding family B member 1): involved in, IEP PMID:18723004

Genes annotated directly: involved in, ISO (6):
Hfe Hamp Bcl2 Fxn Hif1a Tfr2

Shown not to apply (1):
- Slc11a2 : involved in, ISO

Further genes annotated to more specific terms (24):
Tf, Atp7a, Pik3r1, B2m, Aco1, Ireb2, Pdx1, Gsk3b, Slc25a39, Mmp1, Tfap2a, G6pd, Cyp1a1, Becn1, Snca, Ccnb1, Gsr, Pawr, Lct, Atg5, Mmp9, Lcn2, Map1lc3a, Casp12

Identifier: GO:0010039
Synonyms: response to iron
Parent terms: is a response to metal ion
Child terms with annotated genes: response to iron(II) ion (12); response to iron(III) ion (10); cellular response to iron ion (14)
